Heart Rupture, Post-Infarction
Mus musculus, Rat Genome Database disease ontology annotations

Laceration or tearing of cardiac tissues appearing after MYOCARDIAL INFARCTION.

Identifier: DOID:9003023
Synonyms: Post-Infarction Cardiac Rupture; Post-Infarction Cardiac Ruptures; Post-Infarction Heart Ruptures
Parent terms: is a Heart Rupture
Evidence codes: IAGP association of genotype and phenotype; ISO sequence orthology

Genes annotated directly (2):
- Msr1 (macrophage scavenger receptor 1): IAGP PMID:17389263
- Plau (plasminogen activator, urokinase): ISO from CTD PMID:9403446
